# Absent/hypoplastic paranasal sinuses

Organism: Homo sapiens
Source: Human Phenotype Ontology gene annotations

Aplasia or hypoplasia of the paranasal sinuses.

Genes with this phenotype in their diseases (2):
- FUCA1 (alpha-L-fucosidase 1): fucosidosis (OMIM:230000)
- SIX2 (SIX homeobox 2): SIX2-related frontonasal dysplasia (ORPHA:488437, very frequent)

Further genes annotated to more specific terms (4):
SMCHD1, SFRP4, RUNX2, AMER1

Identifier: HP:0005453
Parent terms: is a Aplasia/Hypoplasia involving the sinuses
Child terms with annotated genes: Absent paranasal sinuses (2); Paranasal sinus hypoplasia (2)
